Set: ttpa
Species: Homo sapiens
Database: Harmonizome dataset GeneRIF Biological Term Annotations
Description: tocopherol (alpha) transfer protein. This gene encodes a soluble protein that binds alpha-trocopherol, a form of vitamin E, with high selectivity and affinity. This protein plays an important role in regulating vitamin E levels in the body by transporting vitamin E between membrane vesicles and facilitating the secretion of vitamin E from hepatocytes to circulating lipoproteins. Mutations in this gene cause hereditary vitamin E deficiency (ataxia with vitamin E deficiency, AVED) and retinitis pigmentosa. [provided by RefSeq, Nov 2009] (NCBI Entrez Gene Database, 7274)
Set type: biological term
Association: gene-biological term associations from literature-supported statements describing functions of genes
Measurement: association by literature curation

Genes (4):
TTPA PLAT SEC14L2 HGF
